Organism: Homo sapiens
Source: GeneSigDB
Tissue: Immune
Study organism: Human
Platform: N/A
Source paper: PMID 20460173, ImmPortInterleukinReceptors1

Genes (40):
- IL17RB (interleukin 17 receptor B)
- IL22RA1 (interleukin 22 receptor subunit alpha 1)
- CXCR2 (C-X-C motif chemokine receptor 2)
- IL1RAP (interleukin 1 receptor accessory protein)
- IL20RA (interleukin 20 receptor subunit alpha)
- IL18R1 (interleukin 18 receptor 1)
- IL4R (interleukin 4 receptor)
- IL13RA2 (interleukin 13 receptor subunit alpha 2)
- IL2RG (interleukin 2 receptor subunit gamma)
- IL1R2 (interleukin 1 receptor type 2)
- IL17RE (interleukin 17 receptor E)
- IL20RB (interleukin 20 receptor subunit beta)
- IL2RA (interleukin 2 receptor subunit alpha)
- IL17RC (interleukin 17 receptor C)
- IL1R1 (interleukin 1 receptor type 1)
- IL12RB1 (interleukin 12 receptor subunit beta 1)
- CXCR1 (C-X-C motif chemokine receptor 1)
- IL31RA (interleukin 31 receptor A)
- IL7R (interleukin 7 receptor)
- IL18RAP (interleukin 18 receptor accessory protein)
- IL36R (interleukin 36 receptor)
- IFNLR1 (interferon lambda receptor 1)
- IL27RA (interleukin 27 receptor subunit alpha)
- IL2RB (interleukin 2 receptor subunit beta)
- IL33R (interleukin 33 receptor)
- IL6R (interleukin 6 receptor)
- IL22RA2 (interleukin 22 receptor subunit alpha 2)
- IL15RA (interleukin 15 receptor subunit alpha)
- IL10RB (interleukin 10 receptor subunit beta)
- IL23R (interleukin 23 receptor)
- IL17RA (interleukin 17 receptor A)
- IL12RB2 (interleukin 12 receptor subunit beta 2)
- IL9R (interleukin 9 receptor)
- IL5RA (interleukin 5 receptor subunit alpha)
- IL13RA1 (interleukin 13 receptor subunit alpha 1)
- IL11RA (interleukin 11 receptor subunit alpha)
- IL17RD (interleukin 17 receptor D)
- IL21R (interleukin 21 receptor)
- IL3RA (interleukin 3 receptor subunit alpha)
- IL10RA (interleukin 10 receptor subunit alpha)

Signature: Immune_Kong10_43genes_ImmPort_InterleukinReceptors
ImmPort genelist of cytokine receptors: Interleukin Receptor 40504
